Organism: Schizosaccharomyces pombe
Source: PomBase single-locus phenotype annotations

Genes whose perturbation gives this phenotype (7):
- wis4 (MAP kinase kinase kinase Wis4): wis4delta (deletion, Western blot assay) PMID:9136929
- sty1 (mitogen-activated protein kinase Sty1): sty1delta (deletion, Western blot assay) PMID:15917811; sty1delta (deletion, Western blot assay) PMID:31911490
- ptc1 (serine/threonine protein phosphatase PP2C catalytic subunit Ptc1): ptc1+ (wild_type, Overexpression, Western blot assay) PMID:10398679
- win1 (MAP kinase kinase kinase Win1): win1-1 (unknown, Not assayed or wild type, gel electrophoresis) PMID:9450957
- hsp9 (lipid-binding protein Hsp9): hsp9delta (deletion, Western blot assay) PMID:22182414
- ptc3 (protein phosphatase PP2C catalytic subunit Ptc3): ptc3+ (wild_type, Overexpression, Western blot assay) PMID:10398679
- wis1 (mitogen-activated protein kinase kinase Wis1): wis1delta (deletion, Western blot assay) PMID:15917811; wis1-AAA (amino_acid_mutation, Overexpression, Western blot assay) PMID:9718372

Phenotype: decreased protein phosphorylation during cellular response to heat
A cellular process phenotype observed in the vegetative growth phase of the life cycle in which the phosphorylation of one or more specific proteins, or of specific protein sites, occurs to a lower extent than normal during a cellular response to heat.
Identifier: FYPO:0004173
Synonyms: decreased protein phosphorylation during cellular response to heat during vegetative growth; decreased protein phosphorylation during cellular response to heat stress; reduced protein phosphorylation during cellular response to heat
Parent terms: is a decreased protein phosphorylation during vegetative growth
